# P-type monovalent copper transporter activity

Organism: Bos taurus
Source: Gene Ontology annotations
Aspect: molecular function
Evidence codes: IEA electronic annotation

Enables the transfer of a solute or solutes from one side of a membrane to the other according to the reaction: ATP + H2O + Cu+(in) = ADP + phosphate + Cu+(out).

Genes annotated directly (2):
- ATP7A (ATPase copper transporting alpha): enables, IEA
- ATP7B (ATPase copper transporting beta): enables, IEA

Identifier: GO:0140581
Parent terms: is a copper ion transmembrane transporter activity; is a P-type ion transporter activity; is a ATPase-coupled monoatomic cation transmembrane transporter activity
